Organism: Homo sapiens
Source: GenCC gene-disease validity submissions

Genes (1):
- CPOX (coproporphyrinogen oxidase): limited (autosomal recessive, Ambry Genetics); strong (autosomal recessive, Genomics England PanelApp); supportive (autosomal recessive, Orphanet) PMID:30828546

Disease: harderoporphyria
Identifier: MONDO:0030048
